# PIR

Organism: Homo sapiens
Source: Harmonizome dataset Pathway Commons Protein-Protein Interactions
Set type: interacting protein
Association: protein-protein associations from low-throughput or high-throughput protein-protein interaction data
Measurement: association by data aggregation

pirin (iron-binding nuclear protein). This gene encodes a member of the cupin superfamily. The encoded protein is an Fe(II)-containing nuclear protein expressed in all tissues of the body and concentrated within dot-like subnuclear structures. Interactions with nuclear factor I/CCAAT box transcription factor as well as B cell lymphoma 3-encoded oncoprotein suggest the encoded protein may act as a transcriptional cofactor and be involved in the regulation of DNA transcription and replication. Alternatively spliced transcript variants have been described. [provided by RefSeq, Jul 2008] (NCBI Entrez Gene Database, 8544)

Genes (13):
HNF4A, SPEN, ARHGDIA, STAM, PPP2CA, BCL3, NFIX, NFKBIA, SUGT1, CLNS1A, UBL7, SMAD9, PSMB2

Link: http://www.ncbi.nlm.nih.gov/gene/8544
